Organism: Rattus norvegicus
Source: Rat Genome Database disease ontology annotations
Evidence codes: ISO sequence orthology

Genes annotated directly (2):
- Hpgd (15-hydroxyprostaglandin dehydrogenase): ISO from OMIM; ISO from CTD PMID:18500342; ISO from ClinVar PMID:18500342
- Slco2a1 (solute carrier organic anion transporter family, member 2a1): ISO from CTD; ISO from ClinVar PMID:20083684

Disease: primary hypertrophic osteoarthropathy
A condition chiefly characterized by thickening of the skin of the head and distal extremities, deep folds and furrows of the skin of the forehead, cheeks, and scalp, SEBORRHEA; HYPERHIDROSIS; periostosis of the long bones, digital clubbing, and spadelike enlargement of the hands and feet. It is more prevalent in the male, and is usually first evident during adolescence. Inheritance is primarily autosomal recessive, but an autosomal dominant form exists.
Identifier: DOID:14283
Synonyms: clubbing of digits; COA; cranioosteoarthropathies; Cranioosteoarthropathy; Digital Clubbing, Isolated Congenital; hereditary acropachies
Parent terms: is a bone disease; is a syndrome; is a arthropathy; is a genetic disease
Child terms with annotated genes: Primary Hypertrophic Osteoarthropathy, Autosomal Recessive, 2 (1); Primary Hypertrophic Osteoarthropathy, Autosomal Recessive, 1 (1); Primary Hypertrophic Osteoarthropathy, Autosomal Dominant (1)
